cytoplasmic stress granule disassembly
Gallus gallus, Gene Ontology annotations

The disaggregation of a cytoplasmic stress granule into its constituent protein and RNA parts.

Identifier: GO:0035617
Parent terms: is a protein-RNA complex disassembly; is a organelle disassembly
Aspect: biological process
Evidence codes: IBA biological aspect of ancestor; IEA electronic annotation

Genes annotated directly (5):
- DYRK3 (dual specificity tyrosine phosphorylation regulated kinase 3): involved in, IBA; IEA
- FAF2 (Fas associated factor family member 2): involved in, IEA
- KIF5B (kinesin family member 5B): involved in, IEA
- MAPK11 (mitogen-activated protein kinase 11): involved in, IBA
- ZFAND1 (zinc finger AN1-type containing 1): involved in, IBA; IEA
